Gene list: hsa-miR-30a-3p
Species: Homo sapiens
Database: Harmonizome dataset MiRTarBase microRNA Targets
Link: http://mirtarbase.mbc.nctu.edu.tw/php/detail.php?mirtid=MIRT001760
Set type: microRNA
Association: target gene-microRNA associations from low-throughput or high-throughput microRNA targeting studies
Measurement: association by data aggregation

Genes (29):
- AGGF1 (angiogenic factor with G-patch and FHA domains 1)
- C1QBP (complement C1q binding protein)
- CCN1 (cellular communication network factor 1)
- CDK6 (cyclin dependent kinase 6)
- CEMIP2 (cell migration inducing hyaluronidase 2)
- CLSTN1 (calsyntenin 1)
- EP300 (EP300 lysine acetyltransferase)
- EXOSC2 (exosome component 2)
- FBLN1 (fibulin 1)
- KIAA1671 (KIAA1671)
- KRT7 (keratin 7)
- LRRC42 (leucine rich repeat containing 42)
- MEF2A (myocyte enhancer factor 2A)
- NAP1L1 (nucleosome assembly protein 1 like 1)
- NUP98 (nucleoporin 98 and 96 precursor)
- PAIP2 (poly(A) binding protein interacting protein 2)
- RPL27A (ribosomal protein L27a)
- RSRC1 (arginine and serine rich coiled-coil 1)
- SF3B3 (splicing factor 3b subunit 3)
- SGSH (N-sulfoglucosamine sulfohydrolase)
- SLC7A6 (solute carrier family 7 member 6)
- THBS1 (thrombospondin 1)
- THOC5 (THO complex subunit 5)
- TNFRSF10D (TNF receptor superfamily member 10d)
- TUBA1A (tubulin alpha 1a)
- VEZT (vezatin, adherens junctions transmembrane protein)
- WDR82 (WD repeat domain 82)
- YWHAE (tyrosine 3-monooxygenase/tryptophan 5-monooxygenase activation protein epsilon)
- ZNF418 (zinc finger protein 418)
